# 253J

Organism: Homo sapiens
Source: Harmonizome dataset CCLE Cell Line Gene Mutation Profiles
Set type: cell line
Association: gene-cell line associations by mutation of gene in cell line
Measurement: gene mutation by hybrid capture sequencing

Human bladder transitional cell carcinoma cell line. (BRENDA Tissue and Enzyme Source Ontology, BTO_0004796)

Genes (84):
- MAP3K20 (mitogen-activated protein kinase kinase kinase 20)
- ILK (integrin linked kinase)
- LTBR (lymphotoxin beta receptor)
- MAP3K1 (mitogen-activated protein kinase kinase kinase 1)
- MAP3K3 (mitogen-activated protein kinase kinase kinase 3)
- INHBA (inhibin subunit beta A)
- TSSK4 (testis specific serine kinase 4)
- INPP4B (inositol polyphosphate-4-phosphatase type II B)
- CHUK (component of inhibitor of nuclear factor kappa B kinase complex)
- ATR (ATR checkpoint kinase)
- AKAP12 (A-kinase anchoring protein 12)
- NSD2 (nuclear receptor binding SET domain protein 2)
- BRCA1 (BRCA1 DNA repair associated)
- EIF4E (eukaryotic translation initiation factor 4E)
- ITGA10 (integrin subunit alpha 10)
- DST (dystonin)
- NIPBL (NIPBL cohesin loading factor)
- NEK3 (NIMA related kinase 3)
- TRRAP (transformation/transcription domain associated protein)
- LATS2 (large tumor suppressor kinase 2)
- VEGFC (vascular endothelial growth factor C)
- CDK11B (cyclin dependent kinase 11B)
- PIK3CA (phosphatidylinositol-4,5-bisphosphate 3-kinase catalytic subunit alpha)
- GRIA3 (glutamate ionotropic receptor AMPA type subunit 3)
- LZTR1 (leucine zipper like post translational regulator 1)
- THBS3 (thrombospondin 3)
- ADAM28 (ADAM metallopeptidase domain 28)
- AFF1 (ALF transcription elongation factor 1)
- NFATC1 (nuclear factor of activated T cells 1)
- FN1 (fibronectin 1)
- SDHB (succinate dehydrogenase complex iron sulfur subunit B)
- TAOK3 (TAO kinase 3)
- MECOM (MDS1 and EVI1 complex locus)
- ADCK1 (aarF domain containing kinase 1)
- MCM3AP-AS1 (MCM3AP antisense RNA 1)
- NR1H2 (nuclear receptor subfamily 1 group H member 2)
- CAMK2A (calcium/calmodulin dependent protein kinase II alpha)
- FLI1 (Fli-1 proto-oncogene, ETS transcription factor)
- PRKDC (protein kinase, DNA-activated, catalytic subunit)
- HIF1A (hypoxia inducible factor 1 subunit alpha)
- LETM2 (leucine zipper and EF-hand containing transmembrane protein 2)
- LRRK2 (leucine rich repeat kinase 2)
- NCAM1 (neural cell adhesion molecule 1)
- GUCY2C (guanylate cyclase 2C)
- TIAM1 (TIAM Rac1 associated GEF 1)
- LRP1 (LDL receptor related protein 1)
- SMARCB1 (SWI/SNF related BAF chromatin remodeling complex subunit B1)
- MAP3K14 (mitogen-activated protein kinase kinase kinase 14)
- TRPS1 (transcriptional repressor GATA binding 1)
- EP300 (EP300 lysine acetyltransferase)
- EHBP1 (EH domain binding protein 1)
- NFIA (nuclear factor I A)
- MPL (MPL proto-oncogene, thrombopoietin receptor)
- BRD2 (bromodomain containing 2)
- CEP43 (centrosomal protein 43)
- CLTCL1 (clathrin heavy chain like 1)
- ADAMTSL3 (ADAMTS like 3)
- KAT6B (lysine acetyltransferase 6B)
- ALPK1 (alpha kinase 1)
- HDAC6 (histone deacetylase 6)
- PIK3C2G (phosphatidylinositol-4-phosphate 3-kinase catalytic subunit type 2 gamma)
- DGKB (diacylglycerol kinase beta)
- NOTCH3 (notch receptor 3)
- CDKL3 (cyclin dependent kinase like 3)
- RPS6 (ribosomal protein S6)
- TEC (tec protein tyrosine kinase)
- CIITA (class II major histocompatibility complex transactivator)
- HERC2 (HECT and RLD domain containing E3 ubiquitin protein ligase 2)
- NEK9 (NIMA related kinase 9)
- MAP4K4 (mitogen-activated protein kinase kinase kinase kinase 4)
- SSX4 (SSX family member 4)
- STK31 (serine/threonine kinase 31)
- MAF (MAF bZIP transcription factor)
- NOS3 (nitric oxide synthase 3)
- BAG6 (BAG cochaperone 6)
- PRKG1 (protein kinase cGMP-dependent 1)
- PRRX1 (paired related homeobox 1)
- TTN (titin)
- TMEM123 (transmembrane protein 123)
- AKAP9 (A-kinase anchoring protein 9)
- ADAM17 (ADAM metallopeptidase domain 17)
- MSH3 (mutS homolog 3)
- ADAM32 (ADAM metallopeptidase domain 32)
- INPP5D (inositol polyphosphate-5-phosphatase D)
